Organism: Homo sapiens
Source: miEAA, GO Annotations indirect mature

microRNAs (74):
hsa-miR-1226-3p hsa-miR-1233-5p hsa-miR-1238-5p hsa-miR-1302 hsa-miR-1343-5p hsa-miR-15b-5p hsa-miR-17-3p hsa-miR-181d-5p hsa-miR-185-3p hsa-miR-186-5p hsa-miR-1909-3p hsa-miR-193b-3p hsa-miR-194-3p hsa-miR-214-3p hsa-miR-296-3p hsa-miR-3117-5p hsa-miR-3144-5p hsa-miR-3191-3p hsa-miR-320a-3p hsa-miR-335-5p hsa-miR-3619-5p hsa-miR-3675-5p hsa-miR-370-3p hsa-miR-4283 hsa-miR-4298
hsa-miR-4300 hsa-miR-4489 hsa-miR-4530 hsa-miR-455-3p hsa-miR-4641 hsa-miR-4648 hsa-miR-4652-5p hsa-miR-4688 hsa-miR-4716-3p hsa-miR-4723-5p hsa-miR-4731-3p hsa-miR-4801 hsa-miR-484 hsa-miR-485-5p hsa-miR-5003-5p hsa-miR-501-5p hsa-miR-505-5p hsa-miR-5591-5p hsa-miR-5698 hsa-miR-6090 hsa-miR-615-3p hsa-miR-626 hsa-miR-634 hsa-miR-6499-3p hsa-miR-6510-5p
hsa-miR-6716-5p hsa-miR-6722-3p hsa-miR-6726-5p hsa-miR-6743-5p hsa-miR-6758-5p hsa-miR-6778-5p hsa-miR-6794-5p hsa-miR-6798-5p hsa-miR-6810-5p hsa-miR-6827-5p hsa-miR-6832-5p hsa-miR-6856-5p hsa-miR-6870-5p hsa-miR-6873-5p hsa-miR-6876-3p hsa-miR-6884-5p hsa-miR-6893-3p hsa-miR-7111-5p hsa-miR-761 hsa-miR-877-3p hsa-miR-920 hsa-miR-92a-3p hsa-miR-93-3p hsa-miR-939-5p

microRNA set: negative regulation of transforming growth factor beta activation (GO:1901389)
